Set: PMC1201250__F7
Species: Homo sapiens
Database: Harmonizome dataset PFOCR Pathway Figure Associations 2024
Description: Mechanism of TgHSP70 tolerance in PMs from WT mice (Pathway Figure Optical Character Recognition, )
Study: PMC1201250
Link: https://pfocr.wikipathways.org/figures/PMC1201250__F7.html
Set type: pathway
Association: protein-pathway associations extracted from figures in published literature
Measurement: association by literature curation

Genes (7):
IRAK1, TRAF6, TLR2, TLR4, MYD88, TG, IRF3
